Wnt protein secretion
Danio rerio, FishEnrichr library Phenotype GeneRIF Predicted zscore

Set type: genes predicted for the term from their co-expression with genes already linked to it

Genes (75):
- ajuba (ajuba LIM protein)
- akap12b (A-kinase anchoring protein 12b)
- akt2 (AKT serine/threonine kinase 2)
- alcamb (activated leukocyte cell adhesion molecule b)
- amotl2a (angiomotin like 2a)
- apela (apelin receptor early endogenous ligand)
- arf1 (ARF GTPase 1)
- bmp2b (bone morphogenetic protein 2b)
- bms1 (BMS1 ribosome biogenesis factor)
- cdc6 (cell division cycle 6 homolog (S. cerevisiae))
- cdk2 (cyclin dependent kinase 2)
- cdx4 (caudal type homeobox 4)
- cemip2 (cell migration inducing hyaluronidase 2)
- crabp2b (cellular retinoic acid binding protein 2, b)
- ctnna1 (catenin alpha 1)
- cyp26a1 (cytochrome P450 family 26 subfamily A member 1)
- cyp26b1 (cytochrome P450 family 26 subfamily B member 1)
- ddx39ab (DExD-box helicase 39Ab)
- dld (deltaD)
- dlx3b (distal-less homeobox 3b)
- dvl2 (dishevelled segment polarity protein 2)
- efnb2b (ephrin B2b)
- elavl1a (ELAV like RNA binding protein 1a)
- ephb4b (eph receptor B4b)
- esco2 (establishment of sister chromatid cohesion N-acetyltransferase 2)
- etv4 (ETS variant transcription factor 4)
- fbl (fibrillarin rRNA 2'-O-methyltransferase)
- fgf3 (fibroblast growth factor 3)
- fgfr1a (fibroblast growth factor receptor 1a)
- foxi1 (forkhead box i1)
- fzd7a (frizzled class receptor 7a)
- fzd7b (frizzled class receptor 7b)
- gpc4 (glypican 4)
- gsc (goosecoid)
- gspt1l (G1 to S phase transition 1, like)
- hcfc1a (host cell factor C1a)
- hdac1 (histone deacetylase 1)
- hes3 (hes family bHLH transcription factor 3)
- id1 (inhibitor of DNA binding 1, HLH protein)
- krt8 (keratin 8)
- lamb1a (laminin subunit beta 1a)
- lfng (LFNG O-fucosylpeptide 3-beta-N-acetylglucosaminyltransferase)
- metap2b (methionyl aminopeptidase 2b)
- ncaph (non-SMC condensin I complex, subunit H)
- nog1 (noggin 1)
- nucleolin (nucleolin multifunctional protein)
- panx1a (pannexin 1a)
- pard6gb (par-6 family cell polarity regulator gamma b)
- pes1 (pescadillo ribosomal biogenesis factor 1)
- plod1a (procollagen-lysine, 2-oxoglutarate 5-dioxygenase 1a)
- prim1 (DNA primase subunit 1)
- rac1a (Rac family small GTPase 1a)
- rad21a (RAD21 cohesin complex component a)
- rarab (retinoic acid receptor, alpha b)
- rbmx (RNA binding motif protein X-linked)
- ror2 (receptor tyrosine kinase-like orphan receptor 2)
- ryk (receptor like tyrosine kinase)
- sae1 (SUMO1 activating enzyme subunit 1)
- sfrp5 (secreted frizzled-related protein 5)
- smad5 (SMAD family member 5)
- smarca4a (SWI/SNF related BAF chromatin remodeling complex subunit ATPase 4a)
- smarcc1a (SWI/SNF related BAF chromatin remodeling complex subunit C1a)
- smo (smoothened, frizzled class receptor)
- snai1a (snail family zinc finger 1a)
- snu13b (SNU13 homolog, small nuclear ribonucleoprotein b (U4/U6.U5))
- ssrp1a (structure specific recognition protein 1a)
- stm (starmaker)
- ttk (ttk protein kinase)
- ube2ib (ubiquitin-conjugating enzyme E2Ib)
- vangl2 (VANGL planar cell polarity protein 2)
- wls (Wnt ligand secretion mediator)
- wnt2 (wingless-type MMTV integration site family member 2)
- wnt5b (wingless-type MMTV integration site family, member 5b)
- yap1 (Yes1 associated transcriptional regulator)
- ybx1 (Y box binding protein 1)
